Gene set: NCIH2196
Species: Homo sapiens
Database: Harmonizome dataset CCLE Cell Line Gene CNV Profiles
Description: disease: carcinoma; small cell lung cancer (lung primary) (Cell Line Ontology, CLO_0008063)
Set type: cell line
Association: gene-cell line associations by copy number variation of gene across cell lines
Measurement: copy number variation by microarray

High copy number (697):
LRP1B, ILRUN, EEF2K, ZC4H2, CACHD1, AGPS, NRXN3, ITGB2-AS1, ITGB2, LRRC42, LINC01205, DPPA4, ATP8B1, PCCB, LINC00488, C3orf85, DPPA2, MFSD1, TRIM59, MIR3919, RARRES1, SHOX2, GFM1, LXN, IQCJ,
RSRC1, SCARNA7, KPNA4, C3orf80, IFT80, MIR15B, MIR16-2, IL12A, SMC4, CCDC154, CLCN7, IFT140, PTX4, MSL2, SCHIP1, IQCJ-SCHIP1, S100P, BLOC1S4, MRFAP1L1, SLC66A1LP, PTX3, MLF1, VEPH1, PPP2R3A, TELO2,
RPS4Y2, TTTY10, EIF1AY, RBMY2EP, TTTY5, RBMY2FP, TTTY13, LOC93622, CCNL1, LINC00881, LINC00880, LEKR1, MIR4261, CYS1, KLF11, KDM5D, TXLNGY, BCORP1, TTTY14, RRM2, KAZN, KIAA0232, GRHL1, PDSS2, USP9Y,
GYG2P1, DDX3Y, TUSC7, BEND3, UTY, EIF5B, REV1, TTTY15, TMSB4Y, NLGN4Y, NLGN4Y-AS1, TSPY1, TSPY8, FAM197Y2, FAM197Y5, TRA2B, IGF2BP2-AS1, DGKG, TSPY3, TSPY4, LOC253573, DNAJC6, ETV5, MAP3K13, NMRAL2P,
FOXD4, ZNG1A, IGF2BP2, DOCK8-AS1, PRKY, IGSF11-AS1, MIR198, FSTL1, ZBTB20, SENP2, RB1, LRRC58, EHHADH-AS1, EHHADH, TTTY20, NR1I2, GPR156, GSK3B, B4GALT4, UPK1B, TMEM41A, LIPH, DMRT2, AMELY, DNAJB11,
AHSG, FETUB, DMRT3, TEX55, TTTY16, CRYGS, TBCCD1, TTTY12, RBMY3AP, TTTY11, RBMY1A3P, TTTY18, TTTY19, TTC39B, CER1, LOC389705, SLCO1B3, LINC00583, OTOA, TYRP1, TBL1Y, LURAP1L, PYDC2, DMRT1, CFAP91,
CD86, COX17, POPDC2, PLA1A, ARHGAP31, ADPRH, TIMMDC1, CD80, TMEM39A, POGLUT1, GMNC, EPHB3, CASR, CCDC50, MAGEF1, UTS2B, CCDC171, SNORD66, CHRD, THPO, POLQ, POLR2H, CLCN2, FAM131A, OSTN,
NDUFB4, RABL3, HGD, GTF2E1, NFIB, PSIP1, HCLS1, FREM1, SNAPC3, LSG1, FAM43A, MPDZ, VPS8, GOLT1B, RECQL, SPX, LSAMP, C3orf70, ILDR1, DTX3L, WDR5B, FAM162A, MIX23, CSTA, RRN3P1,
PARP14, PARP15, DLG1-AS1, MIR4797, XXYLT1, PYROXD1, SLC49A4, LOC100129550, SCAND1, MGC2889, ATP13A5, PLAAT1, KCNV2, ATP13A3, ADIPOQ-AS1, GP5, ATP13A3-DT, LINC00887, CPN2, LRRC15, HES1, PAK2, CEP19, SENP5, PIGX,
MELTF-AS1, PCDH11Y, PSMD2, EIF4G1, TMEM207, CLDN16, SEC22A, PDIA5, SLC15A2, EAF2, MYLK-AS1, HACD2, STXBP5L, ADCY5, ZDHHC21, ARGFX, PLCZ1, CAPZA3, CNBD2, LOC100507391, LINC01235, GAP43, CLDN1, SLCO1B7, SLCO1B1,
PARP9, KPNA1, HSPBAP1, BDH1, SNAR-I, IAPP, PCYT1A, LINC00885, TM4SF19-DYNLT2B, TM4SF19, DYNLT2B, SLC51A, ZDHHC19, SLCO1A2, FYTTD1, MELTF, SEMA5B, TMEM44-AS1, TMEM44, RNF168, UBXN7, SMCO1, ADIPOQ, WDR53, SNORD2,
KNG1, LDHB, GYS2, VLDLR, VLDLR-AS1, MYLK, NRROS, RTP1, PUM3, NCBP2AS2, NCBP2, SLCO1C1, PDE3A, PIGZ, FBXO40, TGIF2LY, TMTC1, IQCB1, GOLGB1, INSL6, AEBP2, ST6GAL1, LOC647323, DPPA2P3, ZC3H4,
CCDC14, ROPN1, KCNJ8, SAE1, IL1RAP, PCNP, TRMT10C, RTP4, UMPS, MIR5002, LRCH3, RPL39L, MASP1, P3H2, MIR922, SST, RTP2, MIR1248, SNORA4, SNORA81, SNORA63, RPL35A, NUP210P1, LOC100506393, COL11A2,
RXRB, SLC39A7, MIR219A1, RING1, HCG25, HSD17B8, VPS52, LINC00882, MIR3134, TXNRD3, C3orf22, CHST13, UROC1, ZXDC, CFAP100, BCL6, LOC100131635, ZBTB11-AS1, RPL24, ZBTB11, ALG1L1P, FAM86JP, CCDC54, OPA1-AS1, KLF15,
LNP1, CMAS, ABCC9, SMARCA2, RUBCN, MUC13, ACAP2, PDCL3P4, GLIS3-AS1, HRG, PLAA, UHRF2, CEP97, IL33, NXPE3, FBXL17, CDC50CP, EIF4A2, RFC4, LMLN, INSL4, MIR4796, ALDH1L1-AS1, ALDH1L1, SLC41A3,
COL8A1, RLN1, PIK3C2G, ADAMTS7P1, GOLGA6L10, XGY2, SRY, AK3, CDC37L1, PLPP6, RCL1, MIR101-2, SPATA6L, ZFY, RPS4Y1, LINC00278, ALDH1L1-AS2, OPA1, MIR944, ST8SIA1, GTPBP8, MIR548I1, TOMM70, ZCCHC7, NFKBIZ,
LOC152225, ARB2BP, OVCH1, IMPG2, SLC1A1, FGF12, PLEKHA5, SENP7, RAB7A, ITGB5, TNK2, SNX29, MIR5704, PHF20, TPD52L3, KALRN, DRC9, RANBP6, MIR4665, CHCHD6, ITGA2B, GRN, FAM171A2, KLHL42, MIR4446,
SIDT1, SPICE1, CFAP44-AS1, CFAP44, RMP64, PLXNA1, ANKRD18DP, NECTIN3, NECTIN3-AS1, COL6A6, PIK3R4, GPATCH8, ACKR4, UBA5, NPHP3, ABTB1, PODXL2, LOC653712, MCM2, TPRA1, NIT2, CFAP92, ACAD9, NPHP3-AS1, GP9,
EFCC1, RAB43, CNBP, ZPLD1, TMEM45A, ALCAM, ACAD11, RFX3, MIR5092, HEG1, SLC12A8, NPHP3-ACAD11, MIR3921, ASTE1, NUDT16, NUDT16L2P, LOC339874, NEK11, H1-8, RHO, EFCAB12, MBD4, IFT122, PLCXD2, SEC61A1,
ZBED2, GLIS3, OSBPL11, LOC90246, ROPN1B, CD96, LPP-AS2, FLJ42393, MLANA, ERMP1, BRD10, TRH, TTTY22, PLGRKT, MIR567, C3orf52, GCSAM, TOPBP1, TBC1D23, CDV3, BFSP2, TMCC1-DT, DRD3, ZNF80, QTRT2,
KDM4C, TAGLN3, ABHD10, TMPRSS7, CD274, NAA50, USF3, GLDC, DNAJB8-AS1, GATA2, DNAJB8, SLC9C1, PHLDB2, CD200R1L, CD200R1, H1-10-AS1, H1-10, HMCES, COPG1, ABI3BP, DUBR, DNAJC13, MGLL, ZNF148, OR5H1,
OR5H14, OR5AC2, ISY1, ISY1-RAB43, OR5H15, GABRR3, CBLB, ACP3, SNORA7B, RPL32P3, FAM86HP, ETNK1, SLC35A5, ATP2C1, MRPL3, C2CD5, ERGIC2, FAR2, SNORA58, ATP6V1A, RUVBL1, TF, PLXND1, SNX4, RPN1,
LINC01565, ATP13A4, PDCD1LG2, EEFSEC, BTLA, IGSF11, MAK, TMEM14B, TMEM14C, CIP2A, CD200, FZD2, MIR568, ZDHHC23, PTHLH, TIGIT, BOC, CCDC191, CAAP1, CMSS1, FILIP1L, COL6A5, TPRG1-AS2, ARL6, TPRG1,
CCDC80, C12orf71, KBTBD12, RETNLB, TRAT1, HHLA2, SRPRB, MYH15, ATG3, LINC00635, ZBTB20-AS1, RLN2, TMCC1, RIC1, IFT57, MANSC4, REP15, MRPS35, RIOX2, CRYBG3, CCDC91, GRAMD1C, OR5H6, LPP, CCDC43,
GUCA1C, OR5K1, GPR15, OR5K2, CLDND1, CPOX, DZIP3, LINC00636, EFNA5, ST3GAL6-AS1, C3orf36, RAB6B, CD47, PAK1IP1, MEIOC, SPA17, SIAE, OR5K4, OR5H2, OR5K3, BBX, LINC00879, MED21, ALG1L2, FBXO45,
AMOTL2, SLCO2A1, KY, ST3GAL6, MIR4788, ANAPC13, PTPRD, CEP63, TM7SF3, DOCK8, PPFIBP1, MB21D2, BHLHE41, BMAL2, DCBLD2, RYK, EMB, FGFR1OP2, INTS13, STAG1, CEP128, MIR920, DIO2, STK38L, DIO2-AS1,
COL6A4P2, MIR1279, CPSF6, MIR570, NRGN, IL20RB, LYZ, YEATS4, SSPN, RASSF8-AS1, TFRC, SDHAP2, PTPRB, DLG1, SLC35G2, NCK1, MC5R, TSPY2, KCNMB4, APOD, SMCO2, PTPRR, TP63, MIR4526, RASSF8,
MIMS1, RNMT, BNC2, NSUN3, DHFR2, CYP4F35P, MORC1, MC2R, STX19, MIR5190, PPP1R2, EPHB1, ARL13B, ITPR2, CNOT2, BEST3, LINC00477, MIR3913-1, LRRC10, CCT2, MIR3913-2, FRS2

Low copy number (984):
PARP4, NRXN1, FLJ36000, FAM27E5, ROBO1, PEMT, FAM161A, CCT4, MIR5192, ALDH1A2, PKD1L3, SNORA70B, AHSA2P, B3GNT2, TMEM17, RAB1A, LGALSL, MIR4434, SLC1A4, LOC339807, SNRPG, TGFA, OR7E91P, CD207, TEX261,
VAX2, ANKRD53, SNRNP27, TIMCC, FIGLA, CLEC4F, BMP10, GKN2, MPHOSPH10, NFU1, PAIP2B, LOC100133920, MIR3126, C2orf42, LOC644838, ETAA1, C1D, MEIS1-AS3, TIA1, ZNF638, FBXO48, LOC1720, RAB11FIP5, SPR, SFXN5,
EMX1, ATF6, LINC02693, TESC, CFAP36, XPO1, DEMA1, LOC339803, SANBR, PEX13, CYP26B1, SERTAD2, LOC400958, CEP68, PRKAA1, UGP2, PNO1, PCBP1-AS1, PCBP1, LINC01816, PCYOX1, ASPRV1, MXD1, ATP6V1B1, NAGK,
GMCL1, SNORA36C, ANTXR1, PPP4R3B, MIR216B, MIR216A, MIR217, MIR4778, CNRIP1, PLEK, APLF, INO80B-WBP1, MOB1A, BOLA3-DT, INO80B, NAT8B, DGUOK, TLX2, LBX2-AS1, AUP1, TET3, MTHFD2, DOK1, DQX1, LOXL3,
MRPL53, PCGF1, MOGS, HTRA2, LBX2, CCDC142, WBP1, TTC31, RTKN, WDR54, C2orf81, DCTN1-AS1, DCTN1, PRADC1, STAMBP, TPRKB, FBXO41, SMYD5, NOTO, CCT7, DUSP11, ACTG2, C2orf78, MIR3682, PAPOLG,
REL, REL-DT, PUS10, BCL11A, MIR4432, AFTPH, FANCL, MDH1, LOC100132215, OTX1, PELI1, ACTR2, COMMD1, REG1CP, REG3A, PPP3R1, GFPT1, AAK1, PNPT1, NAT8, DNAAF10, BOLA3, M1AP, HK2, SLC4A5,
SEMA4F, MIR5000, ALMS1, EGR4, MIR4264, TMSB10, RBMS3, LRRTM1, RPS27A, PRORSD1P, CLHC1, RPL23AP32, GPR75, USP34, GCFC2, DBIL5P2, VPS54, DYSF, GKN1, ANXA4, EFEMP1, MEIS1, EVA1A, FUNDC2P2, GNGT1,
MTIF2, ERLEC1, CCDC88A, EHBP1, VRK2, REG1B, LOC90784, ARHGAP25, TRABD2A, SUCLG1, MCEE, LINC00309, ASB3, CHAC2, EXOC6B, REG3G, SMYD1, FABP1, THNSL2, MIR4780, KRCC1, FOXI3, KCMF1, MAT2A, GGCX,
LOC100630918, PSME4, GPR75-ASB3, CCDC85A, EIF2AK3, SPMIP9, RPIA, MIR4779, TGOLN2, SNORD94, LOC284950, PTCD3, POLR1A, CAPG, VAMP5, VAMP8, SH2D6, C2orf68, RNF181, TMEM150A, GNLY, ATOH8, USP39, SFTPB, CHMP3,
KDM3A, CD8A, ANAPC1P1, LINC01347, PPM1L, ALMS1P1, POLE4, DNAH6, ARSF, ANKRD36BP2, IMMT, ST3GAL5, ELMOD3, ZNF429, PROKR1, RTN4, FLRT1, MRPL35, RETSAT, SPRED2, RNF103, CD8B, LOC145837, RPLP1, KIF23,
LINC01122, HNRNPU, LINC01341, SKOR1, IQCH-AS1, C15orf61, CALML4, CLN6, RAB11A, WDPCP, FEM1B, MIR4436A, ANP32A-IT1, MIR4312, ZBTB18, SPESP1, VN1R5, MIR3916, LINC02897, ZNF669, ADSS2, IGDCC3, LCTL, SNAPC5, SNORD18B,
SNORD16, SNORD18C, RPL4, SNORD18A, SCARNA14, AHCTF1, PARP16, IGDCC4, TIPIN, MIR4677, MIR4511, DENND4A, COX20, ZNF496, OR2W5, GCSAML-AS1, OR2C3, OR2B11, AAGAB, MAP2K5, IQCH, FERMT3, SNAR-H, MIR4311, EWSAT1,
GLCE, TCF7L1, RBM34, NR2E3, MACROD1, MIR4753, LINC01132, CLPX, CILP, ZNF695, ZNF670, ZNF124, SPMIP3, DESI2, DIS3L, SCCPDH, SMAD6, DPP8, OR2AK2, OR2W3, OR2L8, OR2T8, OR2M1P, SLC24A1, NLRP3,
COA6, OR13G1, OR6F1, OR2G3, GCSAML, OR2G2, PDCD7, STIP1, ADAMTS12, OR2M5, CORO2B, ARL4D, QRFPR, LINC01354, IRF2BP2, MIR1537, MIEN1, MIR4728, PNMT, TCAP, STARD3, PGAP3, B3GALNT2, ANP32A, LOC255654,
ADPGK-AS1, DRC8, ADD2, ZNF670-ZNF695, KBTBD13, UBAP1L, SPG21, ANKDD1A, SLC51B, RASL12, ARID4B, TBCE, GGPS1, LARP6, THAP10, SPTBN1, OR14A16, OR11L1, OR2L2, INTS14, SENP8, OR2L1P, OR2L5, MIR4671, OR1C1,
NEUROD2, PPP1R1B, MIR629, TLE3, NID1, PPIB, SNX22, PAQR5, ITGA11, LOC339529, ERO1B, LYST, LINC00184, TFB2M, LINC00593, CNST, GRB7, GNG4, HIGD2B, BBS4, GOLGA6B, MIR630, ZWILCH, HACD3, HCN4,
PIF1, PLEKHO2, MTFMT, MEGF11, CT62, TRIM58, OR2L3, MAP2K1, EXO1, DDT, OR2T29, LGALS8-AS1, HEATR1, PIAS1, OR14I1, MAP1LC3C, EDARADD, LRRC49, LYPD8, LOC285074, CIAO2A, CEP170, SNX1, ADPGK, HEXA-AS1,
HEXA, TMEM202, GRAMD2A, NOX5, MIR1272, RBPMS2, CATSPERE, REG1A, CHML, MRPL19, OR2T12, OR2T33, OR2M2, OR2M3, OR2M4, MAP10, ZPBP2, LINC01139, LGALS8, SMAD3, NBR1, CCDC200, TMEM106A, CDK12, KRTAP17-1,
KRTAP16-1, DHX38, USP3, IKZF3, RPS7P5, FH, KRT31, KRT38, LOC100505782, REC114, INSYN1, CD276, PGBD2, OPN3, EIF1, GAST, PCLAF, GSDMB, TBC1D21, OAZ2, EML6, KRT34, KRTAP9-9, C2CD4A, LOC283731,
ISLR2, NBR2, ISLR, STRA6, PTGES3L, IFI35, RPL27, PTGES3L-AARSD1, AARSD1, VAT1, RND2, G6PC1, MTR, MAP3K21, KCNK1, MIR4427, LINC00910, KRT33A, STOML1, TARBP1, DAPK2, FBXL22, USP3-AS1, STAC2, RPL19,
CACNB1, ARL5C, GREM2, GOLGA6A, KRT37, GUSBP15, KMO, KRT16, KRT17, KRT42P, KRT36, KRT35, KRT32, PLXDC1, LRRC37A11P, FBXO47, SDCCAG8, NPTN, CELF6, PKM, HAP1, C2CD4B, NTPCR, ORMDL3, KRTAP4-2,
KRTAP4-6, KRTAP4-5, KRTAP4-3, KRTAP4-1, KRTAP4-4, KRTAP4-9, NEO1, KRT10-AS1, KRT12, KRT39, KRT20, KRT23, KRT10, KRT28, KRTAP3-1, KRTAP3-3, KRTAP3-2, LOXL1-AS1, KRT40, KRTAP1-5, KRTAP9-2, LOXL1, UACA, RUNDC1, AOC4P,
LINC00671, KRTAP9-4, KRT13, KRT15, KRT19, APH1B, LACTB, PSME3, RAMP2-AS1, RAMP2, AOC3, AOC2, BECN1, COA3, VPS25, WNK4, CNTD1, FKBP10, P3H4, JUP, VPS13C, KRT9, KRT14, LASP1NB, LOC100131347,
PARP6, IGFBP4, CSNK1G1, TRIP4, DDTL, LRRC3C, CSF3, GSDMA, PSMD3, KRT25, KRT26, MED1, KRT27, GJD3, KRT222, SMARCE1, KRTAP4-7, KRTAP9-1, KRTAP4-12, KRTAP4-8, ODAD4, MPI, FAM219B, KRTAP1-3, MRPL45,
GPR179, CYP11A1, LOC729739, SIPA1L2, MIR4727, SPMAP1, SNORA21, CWC25, PIP4K2B, OR2G6, MIR628, PIGB, EDC3, CYP1A1, CLK3, ZNF672, ZNF692, RAB8B, SEMA7A, CA12, KLHL11, KLHL10, NT5C3B, REEP1, RPS27L,
TPM1, KRTAP9-8, NKIRAS2, CNP, DNAJC7, ZNF385C, SCAMP2, LINC00974, MIR4313, DNM1P35, CIMAP1C, TNS4, CCR7, MAN2C1, NEIL1, MIR631, GOLGA6D, GOLGA6C, COMMD4, SNX33, CSPG4, SNUPN, IMP3, GHDC, CPEB1,
BCYRN1, HSP90AB4P, RPP25, COX5A, PPCDC, SOCS7, NR1D1, MIR4726, MIR4734, PCGF2, EPOP, MLLT6, CISD3, PSMB3, RPL23, POLR2M, CRTC3, OR2T1, RSL24D1, PIERCE2, RAB27A, PYGO1, MIR3124, MGC15885, MIR190A,
AQP9, ARID3B, UBL7-DT, UBL7, ACLY, DHX58, HSPB9, KAT2A, PRTG, MIR4513, CPLX3, CSK, LMAN1L, ULK3, NOS2, MIR3123, SMA4, GTF2H2B, SERF1A, SERF1B, PRMT2IP, FBXO22-AS1, FBXO22, UBE2Q2, STAT5B, PTPN9,
HCRT, KCNH4, GSTT2B, FBXL20, THRA, MED24, CDC6, KRT24, RARA, TOP2A, KRTAP4-11, ATG10, SCAMP5, MEX3B, CHRNA5, CHRNB4, CHRNA3, RAPGEFL1, CCDC33, RAB5C, HDDC3, MAN2A2, FES, FURIN, PRC1-AS1,
PRC1, MESP1, WDR93, PEX11A, PLIN1, CYP1A2, OR14C36, OR2M7, OR2T6, ZP4, GABARAPL3, FOXB1, IGLL5, CCPG1, DNAAF4, NRG4, MIR549A, STARD5, TMC3, ZCCHC9, CFAP161, RCN2, EZH1, TUBG1, CAVIN1,
PSMC3IP, MLX, COASY, PLEKHH3, CNTNAP1, TUBG2, CCR10, NAGLU, HSD17B1, ZNF280D, SMN1, SMN2, LYRM9, TSPAN3, GCNT4, MINDY2, C15orf40, RAMAC, WHAMM, FSD2, SCARNA15, SIN3A, ENC1, IDH3A, UGT2B28,
HEXB, LOC645752, HYKK, ANKRA2, UTP15, BTF3, CRABP1, ACSBG1, FOXN1, SKIC8, RSKR, ALDOC, SPAG5-AS1, DNAJA4, UNC119, PIGS, SPAG5, PSMA4, TICRR, WIPF2, MSL1, CASC3, LINC00926, RCCD1, UNC45A,
NGRN, CIB1, FOXD1, TMEM174, SLC13A2, KIF7, OR2T4, GCNT3, TYRO3P, KRTAP9-3, ETFA, LOC100130331, ZNF774, DNAAF4-CCPG1, SH3BP5L, MIR5094, ARPIN, CIMIP6, TTLL13, CEMIP, LASP1, LOC440434, STAT3, RETREG3, MIR5010,
ST20-AS1, BCL2A1, PMCHL2, ZFAND6, FAM151B, MORF4L1, CTSH, LINC00597, PPY2P, PYY2, ADAMTS7, WDR64, MTRNR2L2, DHFR, ARIH1, HMG20A, AP3B2, LOC283692, LOC338963, GFM2, NSA2, MIR5003, BHMT, DMGDH, BHMT2,
RPS23, LOC253044, LINC00928, TRAF4, NEK8, SNORD42A, TLCD1, SNORD4B, MIR4804, SLC46A1, TSPYL6, SLC35F3, TMEM171, KRT33B, ASB9P1, CHRM3, SRCIN1, BLM, GDPGP1, MESP2, IDH2, SV2B, FAM81A, MIR4803, IQGAP1,
CARTPT, BNIP2, ADAM10, LGALS9, SNORA14B, ABHD17C, WSB1, MIR4522, ANPEP, MIR4514, MESD, TLNRD1, AP3S2, ARPIN-AP3S2, TOMM20, IL16, RFX7, RASGRF1, ATP6V0A1, ST20, LINC00927, GPR137B, LOC145783, TM2D3, ANKRD34B,
CMYA5, IREB2, TENT2, MIR4723, VMA12, SEBOX, VTN, LOC644936, SARM1, TNFAIP1, IFT20, TMEM97, KRT18P55, SPZ1, NLK, DUSP14, LEO1, MIR4515, LOC283693, C17orf78, STAT5A, MIR451A, MIR4732, MIR451B, MIR144,
ERAL1, BNC1, TIPE3, TM6SF1, HDGFL3, ATP6AP1L, FAM169A, SH2D7, LOC91450, TBC1D2B, KRTAP1-1, MIR4711, MIR4713, C15orf32, LINGO1, ACOT12, RHCG, DCAF13P3, AP4E1, MIR9-3, BLTP2, SDF2, SNORD4A, SNORD42B, RAB34,
RPL23A, PROCA1, SUPT6H, JMY, SNORA47, CRHBP, ZBED3, AGGF1, USP50, TNPO1, S100Z, ARHGAP23, NMB, LOC100507217, LINC00933, WDR73, SEC11A, SCAND2P, ZSCAN2, ALPK3, ONECUT1, SEMA4B, LINC01194, GTF2A2, MAP1B,
PTCD2, UBE2Q2P1, MRPS27, MIR1266, MIR3977, SCARNA18, MIR184, HMGCR
